Organism: Homo sapiens
Source: SynGO expert annotations, shown on human orthologs

Genes annotated directly (57):
- ATP6AP1 (ATPase H+ transporting accessory protein 1): (Intact tissue, none of the above, Electron Microscopy, Western blot, Mass-spectrometry) PMID 32165585
- ATP6AP2 (ATPase H+ transporting accessory protein 2): (Intact tissue, none of the above, Electron Microscopy, Western blot, Mass-spectrometry) PMID 32165585
- ATP6V0A1 (ATPase H+ transporting V0 subunit a1): (Intact tissue, none of the above, Electron Microscopy, Western blot, Mass-spectrometry) PMID 32165585
- ATP6V0A4 (ATPase H+ transporting V0 subunit a4): (Intact tissue, Antibody, Western blot, Mass-spectrometry) PMID 23622064
- ATP6V0C (ATPase H+ transporting V0 subunit c): (Intact tissue, none of the above, Electron Microscopy, Western blot, Mass-spectrometry) PMID 32165585
- ATP6V0D1 (ATPase H+ transporting V0 subunit d1): (Intact tissue, none of the above, Electron Microscopy, Western blot, Mass-spectrometry) PMID 32165585
- ATP6V0E2 (ATPase H+ transporting V0 subunit e2): (Intact tissue, none of the above, Electron Microscopy, Western blot, Mass-spectrometry) PMID 32165585
- ATP8A1 (ATPase phospholipid transporting 8A1): (Intact tissue, none of the above, Mass-spectrometry, Biochemical fractionation) PMID 23622064; (Intact tissue, Cultured neurons, Antibody, Genetic transformation, Whole-cell patch clamp, Western blot, Mass-spectrometry, Biochemical fractionation, Confocal) PMID 37723322
- CLCN3 (Cl-/H+ antiporter 3): (Intact tissue, Cultured neurons, Over-expression, Antibody, Confocal, Western blot, Biochemical fractionation) PMID 11182090
- GPR151 (G protein-coupled receptor 151): (Intact tissue, Antibody, Electron Microscopy) PMID 32098843
- LAMP1 (lysosome associated membrane protein 1): (Intact tissue, none of the above, Mass-spectrometry, Biochemical fractionation) PMID 17110340
- MAL2 (mal, T cell differentiation protein 2): (Intact tissue, Cultured neurons, Antibody, Electron Microscopy, Confocal, Western blot, Mass-spectrometry, Biochemical fractionation, IP + WB/MSMS) PMID 20053882; (Intact tissue, Cultured neurons, Antibody, Electron Microscopy, Confocal, Western blot, Mass-spectrometry, Biochemical fractionation, IP + WB/MSMS, Protein-protein interaction) PMID 20053882
- OPRD1 (opioid receptor delta 1): (Intact tissue, Antibody, Electron Microscopy) PMID 7666182
- OPRK1 (opioid receptor kappa 1): (Intact tissue, Antibody, Electron Microscopy) PMID 11746715
- OTOF (otoferlin): (Intact tissue, Antibody, Electron Microscopy) PMID 17055430
- PTPRN2 (protein tyrosine phosphatase receptor type N2): (Intact tissue, none of the above, Mass-spectrometry, Biochemical fractionation) PMID 23622064
- SCAMP1 (secretory carrier membrane protein 1): (Intact tissue, Antibody, Confocal, Western blot, Biochemical fractionation) PMID 8404846; (Intact tissue, Antibody, Western blot, Biochemical fractionation) PMID 11050114
- SCAMP5 (secretory carrier membrane protein 5): (Intact tissue, Antibody, Western blot, Biochemical fractionation) PMID 11050114
- SLC10A4 (solute carrier family 10 member 4): (Intact tissue, Antibody, Electron Microscopy, Super resolution, Confocal, Western blot, Biochemical fractionation) PMID 25176177
- SLC17A5 (solute carrier family 17 member 5): (Cultured neurons, Non-neuronal tissue, Antibody, Electron Microscopy, Confocal) PMID 18695252
- SLC17A6 (solute carrier family 17 member 6): (Intact tissue, Antibody, Electron Microscopy, Western blot, Biochemical fractionation) PMID 18502731
- SLC17A8 (solute carrier family 17 member 8): (Intact tissue, Antibody, Electron Microscopy) PMID 32306148; (Intact tissue, Genetic transformation, Antibody, Electron Microscopy, Western blot, Biochemical fractionation) PMID 23633129
- SLC18A2 (solute carrier family 18 member A2): (Intact tissue, Antibody, Electron Microscopy) PMID 8753875
- SLC18A3 (solute carrier family 18 member A3): (Non-neuronal tissue, Antibody, Electron Microscopy) PMID 8622973; (Intact tissue, Antibody, Electron Microscopy) PMID 8601799
- SLC22A2 (solute carrier family 22 member 2): (Intact tissue, Antibody, Electron Microscopy, Confocal) PMID 23958595
- SLC30A3 (solute carrier family 30 member 3): (Intact tissue, Genetic transformation, Antibody, Electron Microscopy, Western blot) PMID 9990090
- SLC32A1 (solute carrier family 32 member 1): (Intact tissue, Antibody, Electron Microscopy) PMID 9822734; (Intact tissue, Antibody, Electron Microscopy, Western blot, Biochemical fractionation) PMID 18502731
- SLC6A17 (solute carrier family 6 member 17): (Intact tissue, Antibody, Electron Microscopy, Western blot, Biochemical fractionation) PMID 10103130
- SLC6A2 (solute carrier family 6 member 2): (Intact tissue, Cultured neurons, Antibody, Electron Microscopy, Confocal, Western blot, IP + WB/MSMS) PMID 10753308
- SLC6A7 (solute carrier family 6 member 7): (Intact tissue, Antibody, Electron Microscopy, Western blot, Biochemical fractionation) PMID 9870934; (Intact tissue, Antibody, Electron Microscopy, Wide-field fluorescence, Western blot, Biochemical fractionation) PMID 9870934
- SLC6A9 (solute carrier family 6 member 9): (Intact tissue, Antibody, Electron Microscopy, Biochemical fractionation) PMID 24036061
- STX12 (syntaxin 12): (Intact tissue, none of the above, Mass-spectrometry, Biochemical fractionation) PMID 17110340; (Intact tissue, Cultured neurons, Antibody, Electron Microscopy, Confocal, Western blot, Biochemical fractionation) PMID 17004320
- STX16 (syntaxin 16): (Intact tissue, none of the above, Mass-spectrometry, Biochemical fractionation) PMID 17110340; (Intact tissue, Antibody, Biochemical fractionation, Western blot) PMID 12067063
- STX1A (syntaxin 1A): (Intact tissue, Antibody, Electron Microscopy) PMID 26903802; (Intact tissue, Antibody, Electron Microscopy, Western blot, Biochemical fractionation, IP + WB/MSMS) PMID 7860636; (Intact tissue, none of the above, Biochemical fractionation) PMID 23622064
- STX6 (syntaxin 6): (Intact tissue, none of the above, Mass-spectrometry, Biochemical fractionation) PMID 17110340; (Intact tissue, Cultured neurons, Antibody, Electron Microscopy, Confocal, Western blot, Biochemical fractionation) PMID 17004320
- STX7 (syntaxin 7): (Intact tissue, none of the above, Mass-spectrometry, Biochemical fractionation) PMID 17110340; (Cultured neurons, Genetic transformation, Antibody, Over-expression, Electron Microscopy, Microscopy) PMID 34408265
- SV2A (synaptic vesicle glycoprotein 2A): (Intact tissue, none of the above, Mass-spectrometry, Biochemical fractionation) PMID 23622064
- SV2B (synaptic vesicle glycoprotein 2B): (Intact tissue, none of the above, Mass-spectrometry, Biochemical fractionation) PMID 23622064; (Intact tissue, Antibody, IP + WB/MSMS) PMID 22275882
- SV2C (synaptic vesicle glycoprotein 2C): (Intact tissue, none of the above, Mass-spectrometry, Biochemical fractionation) PMID 23622064
- SVOP (SV2 related protein): (Intact tissue, Antibody, Western blot, Biochemical fractionation) PMID 9801366
- SYNGR1 (synaptogyrin 1): (Intact tissue, none of the above, Mass-spectrometry, Biochemical fractionation) PMID 17110340; (Intact tissue, Antibody, Electron Microscopy, Western blot, Biochemical fractionation) PMID 2182650
- SYNPR (synaptoporin): (Intact tissue, Antibody, Western blot, Biochemical fractionation) PMID 2206533
- SYP (synaptophysin): (Intact tissue, Cell-free system, Antibody, Microscopy, Western blot, Biochemical fractionation) PMID 3923488
- SYPL1 (synaptophysin like 1): (Intact tissue, none of the above, Mass-spectrometry, Biochemical fractionation) PMID 17110340
- SYT1 (synaptotagmin 1): (Intact tissue, Antibody, Electron Microscopy, Microscopy) PMID 7298720
- SYT11 (synaptotagmin 11): (Intact tissue, Antibody, Electron Microscopy) PMID 22960622
- SYT12 (synaptotagmin 12): (Intact tissue, Genetic transformation, Antibody, Electron Microscopy, Confocal, Biochemical fractionation) PMID 17190793
- SYT2 (synaptotagmin 2): (Intact tissue, Antibody, Western blot, Biochemical fractionation, IP + WB/MSMS, Protein-protein interaction) PMID 9867811
- SYT9 (synaptotagmin 9): (Cultured neurons, Genetic transformation, Antibody, Confocal, Microscopy, Western blot) PMID 17521570
- TMEM163 (transmembrane protein 163): (Intact tissue, Antibody, Electron Microscopy, Western blot, Biochemical fractionation) PMID 17623043
- TMEM230 (transmembrane protein 230): (Intact tissue, Antibody, Electron Microscopy) PMID 27270108
- VAMP1 (vesicle associated membrane protein 1): (Intact tissue, Antibody, Western blot, Biochemical fractionation) PMID 3380805
- VAMP2 (vesicle associated membrane protein 2): (Intact tissue, none of the above, Mass-spectrometry, Biochemical fractionation) PMID 17110340; (Intact tissue, Cultured neurons, Antibody, Electron Microscopy) PMID 30703389
- VAMP3 (vesicle associated membrane protein 3): (Intact tissue, Antibody, Western blot, Mass-spectrometry, Biochemical fractionation) PMID 17110340
- VAMP7 (vesicle associated membrane protein 7): (Intact tissue, Antibody, Electron Microscopy, Confocal, Western blot) PMID 14596849
- VTI1A (vesicle transport through interaction with t-SNAREs 1A): (Intact tissue, Antibody, Electron Microscopy, Biochemical fractionation, Western blot) PMID 12067063
- WFS1 (wolframin ER transmembrane glycoprotein): (Intact tissue, none of the above, Mass-spectrometry, Biochemical fractionation) PMID 17110340

Synaptic term: integral component of synaptic vesicle membrane
Identifier: GO:0030285
Parent terms: under synaptic vesicle membrane
